Organism: Homo sapiens
Source: ChEA3 tissue library, adipose
Content: genes co-expressed with the factor in samples of this tissue

Co-expressed genes (300):
THUMPD1, ZNF431, NCBP3, SPEF2, ZNF639, ZC3H8, ZNF273, ZNF791, ODF2L, DDX18, RBM25, ZNF136, ZFP14, C17orf75, RPAIN, MPHOSPH8, ZNF439, NSRP1, DNAL1, ZSCAN30, ZNF677, CYP4V2, RNF115, ZNF519, TRMT10B,
ZNF789, GABPB2, ZNF470, ZNF585B, ZNF7, SCAI, WDR17, ZGRF1, ZNF280D, TCEANC2, DGKE, ZNF440, TPR, FAM47E, CEP135, ZNF766, TYW5, SENP7, ZBTB8A, SLC25A30, ZMYM6, PTPN2, ZNF620, MLLT10, CASP10,
SEPTIN7P2, ABCC9, SDR42E1, EPB41L4A, KRIT1, ZNF549, ZNF662, CEP126, CATSPER2, SLK, NASP, SCAND2P, CCDC186, NKTR, ZNF514, ZNF33A, MDM4, CEP112, ZDHHC21, DMTF1, ZNF321P, HELB, ZNF595, NCOA7, GATAD1,
CCDC149, NSD3, CCDC91, PNN, TMEM116, TM2D3, CEP95, ZNF587, OLA1P3, ZNF84, GOLGB1, OFD1, KLHL33, MAPKAPK5, SLC35A3, KLHL6, PHACTR4, ZNF347, PCM1, MOB3B, PIAS1, PACRGL, DRC8, RPS6KB1, ZNF765,
DNAJC10, CXorf38, KDM3A, ZNF665, ZKSCAN3, RMP64, TARBP1, ZNF736, QTMAN, NR2C2, KLHL3, HYKK, ADAT2, ARID4A, SENP6, ZNF160, GOLGA8R, NUP107, NHSL2, UBN2, TUBE1, ZNF780B, TRMT9B, UTS2B, MASP2,
PPIP5K2, EFHC1, CCDC66, BCLAF1, DDX55, CCDC150, ZNF875, ALPK1, TTC17, ARHGAP21, RPS6KA5, CCDC174, ZNF554, SGK3, GGA2, RBM28, ZNF675, ZNF615, YTHDC1, FBXL20, PARP15, PEX1, ATP6V0A2, PNISR, DICER1,
RBSN, DENND2C, PAAF1, ATXN3, USP13, CCL28, ATG14, PRRG4, CAPS2, ZNF738, SGSM1, CCDC125, ZC3H12D, PNPT1, LRTOMT, ZC3H14, FAM117B, MORN3, PRKX, OPHN1, KLF3, ZNF606, CTD-2245F17.3, GOLGA6L9, CFAP44,
ZNF681, RP11-313J2.1, DMAC2L, GK5, C4orf36, ZBTB25, ELK4, CWF19L2, PXYLP1, SLC35E3, CYSLTR1, CLIP1, SMC3, TENM1, NPHP3, MED28, GABRB3, CLNK, SACK1F, NBPF9, SLTM, CEP57, CCNT2, THAP5, TRIM52,
ELF2, MAP7D3, GABRB2, USP8, EPC1, POU2F1, FAM241A, ZNF44, ZNF655, C1orf21, SSBP2, LRP2BP, KPNA5, ZNF780A, NIN, ZNF600, CLASP2, AVL9, ZNF623, AK9, HOPX, MTCO1P1, FOXJ3, RABGAP1L, ZNF41,
EMP2, FIGN, ZNF175, ZNF493, ABI2, PUS10, RSRC2, CYB5R5, PIGL, KIF3A, UACA, ZNF713, TBC1D32, DCDC1, ZNF141, SECISBP2, TMC7, PPWD1, CTD-2311M21.2, ZNF486, KIF6, C12orf76, FSIP2, NGLY1, FAR2P1,
PPHLN1, DDX17, SFT2D2, CA5A, CPNE8, OSGEP, GGNBP2, OR7E94P, TMEM266, LRRC57, WDFY2, RNPC3, CFLAR, ITSN2, BCL2L15, OGA, TCERG1, ADAMTSL3, RBM5, CCDC14, ORC4, ZNF529, CTD-2521M24.4, ZNF714, ST8SIA5,
SH2D3A, MYSM1, PCF11, RP5-1000K24.2, ABCB5, ARHGEF9, GRM7, KAT6B, WHAMMP3, MPPED2, HYCC2, PPM1K, TRIM33, IGSF10, ZFP3, RNFT2, PELI2, RP11-153M7.3, SMAD5, SPN, EDRF1, HHLA2, XRN1, POLK, YTHDC2

Transcription factor: ZNF558 (zinc finger protein 558)
